# regulation of canonical NF-kappaB signal transduction

Organism: Xenopus laevis
Source: Gene Ontology annotations
Aspect: biological process
Evidence codes: IEA electronic annotation

Any process that modulates the canonical NF-kappaB signaling cascade.

Genes annotated directly: acts upstream of or within, IEA (7):
tnip1.L, tnip1.S, tnip2.L, tnip2.S, tnip3.L, traf6.L, traf6.S

Further genes annotated to more specific terms (44):
terf2ip.L map3k7.S tifa.L traf2.L tradd.L trim32.L myd88.L lurap1.S tlr3.L rela.L mtdh.L tank.S tnfrsf19.S fkbp1a.L nfkbil1.L ripk2.S gapdh.S brd4.L tnfrsf19.L edar.L ripk2.L irak1bp1.S tbk1l.S usp10.L eda.L
nkiras2.L edar.S mul1.L nkiras1.S traf5.L usp10.S xiap.L eda2r.L mtdh.S ltbr.L tank.L tifa.S eda.S tbk1l.L lurap1.L prmt2.L brd4.S myd88.S map3k7.L

Identifier: GO:0043122
Synonyms: regulation of I-kappaB kinase/NF-kappaB cascade; regulation of I-kappaB kinase/NF-kappaB signaling
Parent terms: is a regulation of intracellular signal transduction
Regulates: regulates canonical NF-kappaB signal transduction
Child terms with annotated genes: positive regulation of canonical NF-kappaB signal transduction (34); negative regulation of canonical NF-kappaB signal transduction (10)
